Organism: Saccharomyces cerevisiae S288C
Source: Gene Ontology annotations
Aspect: cellular component
Evidence codes: IBA biological aspect of ancestor; IDA direct assay; IEA electronic annotation; IPI physical interaction

Genes annotated directly (6):
- SMC2: part of, IDA PMID:10811823; IPI PMID:10811823; IBA
- YCS4: part of, IDA PMID:10811823; IPI PMID:10811823; IBA
- BRN1: part of, IDA PMID:10811823; IPI PMID:10811823; IEA; IBA
- ADY3 (Ady3p): part of, IBA
- SMC4: part of, IDA PMID:10811823; IPI PMID:10811823; IBA
- YCG1: part of, IDA PMID:10811823; IPI PMID:10811823; IEA; IBA

GO term: condensin complex
A multisubunit protein complex that plays a central role in chromosome condensation in meiosis and mitosis.
Identifier: GO:0000796
Parent terms: is a protein-containing complex; part of chromosome
